Organism: Homo sapiens
Source: Enrichr library Rare Diseases GeneRIF ARCHS4 Predictions
Set type: genes associated with a disease
Resource: https://www.ncbi.nlm.nih.gov/gene/about-generif

Genes (200):
STX11, MAN2B1, RHOG, ZDHHC18, STXBP2, TNFRSF1A, IL17RA, SIPA1, LRCH4, BCL6, ARHGAP4, PARP10, MX2, CEBPB, CD68, MVP, NOD2, EFHD2, RNF19B, CYTH1, DHX58, CXCR2, PRKCD, CEACAM3, ADGRE5,
FCGR3A, RGS14, EHBP1L1, SECTM1, PLEKHO2, HLA-E, STAT6, CSK, IL6R, ACSL1, GMIP, CD14, CTDSP1, ADAM8, IL10RA, SHKBP1, LILRB3, PLEKHO1, PPP1R18, VASP, SIGLEC5, TCIRG1, XPO6, LILRA6, TNFRSF14,
LILRB2, DPEP2, KLF13, LFNG, HCK, SELPLG, RIN3, CD4, TAP1, ICAM1, SLC12A9, NINJ1, TNIP1, THEMIS2, TGFB1, AQP9, PLCB2, TMEM127, TYK2, MMP25, CCR1, RAPGEF1, NFKB2, MYO1G, RXRA,
CTSS, R3HDM4, CTSZ, SLC43A2, NCF2, ABTB1, CYTH4, FMNL1, SMAP2, FPR1, LSP1, SIGLEC1, HLA-C, RASSF5, LYN, NUCB1, HLA-B, ZC3H12A, PTPN6, MYO1F, APOBR, NADK, TFE3, SQOR, WAS,
VSIR, ARAP1, RELB, DOK3, CFP, C5AR1, HCLS1, TNFAIP2, ALOX5, LGALS9, HLA-A, NCF1C, NBEAL2, FGR, TFEB, GPSM3, SIGLEC9, TLN1, ZYX, LRRC25, ATG16L2, LAPTM5, SLC15A3, PILRA, SBNO2,
GRK2, CXCR1, STK40, SH3BP1, HELZ2, PIK3R5, ELF4, GRN, SPI1, ARHGAP27, ELL, NCF1, ITM2B, GBP2, IFNGR2, EHD1, FKBP8, ARHGEF1, IL4R, GNAI2, TNFRSF10C, OSCAR, AKNA, ARHGAP9, MOB3A,
WIPF1, TLR8, BCL3, ARHGAP30, RARA, TYMP, NCF4, FCGRT, ARRB2, MYD88, UNC93B1, NFAM1, TICAM1, OGFR, IRF9, ICAM3, NCF1B, LITAF, PIK3CD, CDC42SE1, CORO1A, TLR2, ABCA7, PTAFR, MYO9B,
NLRC5, TRIM25, LRP10, MAPKAPK2, TNFRSF1B, ANXA11, CHST15, TYROBP, ITGAX, IRF1, GLIPR2, SIRPA, HK3, CSF2RB, CYBA, ARHGAP45, MGAT1, PPM1M, FGD3, SUN2, RPS6KA1, AP5B1, TOM1, COTL1, TRAPPC14

Set: Peyronie disease
